nuclear pre-replicative complex
Rattus norvegicus, Gene Ontology annotations

A protein-DNA complex assembled at eukaryotic DNA replication origins during late mitosis and G1, allowing the origin to become competent, or 'licensed', for replication. The complex normally includes the origin recognition complex (ORC), Cdc6, Cdt1 and the MiniChromosome Maintenance (Mcm2-7) proteins.

Identifier: GO:0005656
Synonyms: eukaryotic pre-replicative complex
Parent terms: is a pre-replicative complex; is a nuclear protein-containing complex; part of nucleoplasm
Aspect: cellular component
Evidence codes: IBA biological aspect of ancestor

Genes annotated directly (2):
- Orc3 (origin recognition complex, subunit 3): part of, IBA
- Wdr18 (WD repeat domain 18): part of, IBA
